Organism: Pseudomonas aeruginosa PAO1
Source: iModulonDB, dataset precise364
Method: independent component analysis of an RNA expression compendium
Expression variance explained: 0.20%

Member genes:
- PA4148: short-chain dehydrogenase [Lipid transport and metabolism]
- PA4149: hypothetical protein [Lipid transport and metabolism]
- PA4150: dehydrogenase E1 component [Energy production and conversion]
- acoB (PA4151): acetoin catabolism protein AcoB [Energy production and conversion]
- PA4152: branched-chain alpha-keto acid dehydrogenase subunit E2 [Energy production and conversion]
- PA4153: 2,3-butanediol dehydrogenase [Energy production and conversion]

iModulon: AcoR iModulon
Regulator: AcoR
Function: 2,3-butanediol and acetoin catabolism
Category: Carbon Source Utilization
Overlap with the known regulon: precision 100%, recall 100%
